ADIG (Homo sapiens): relations recorded in MSigDB transcription factor motif sets

ADIG has its expression controlled by E4F1; NR3C1; TFCP2.